Branchial fistula
Homo sapiens, Human Phenotype Ontology gene annotations

A congenital fistula in the neck resulting from incomplete closure of a branchial cleft.

Identifier: HP:0009795
Synonyms: Branchial cleft fistula
Parent terms: is a Branchial anomaly

Genes with this phenotype in their diseases (11):
- BCR (BCR activator of RhoGEF and GTPase): Distal 22q11.2 microdeletion syndrome (ORPHA:261330, occasional)
- CRKL (CRK like proto-oncogene, adaptor protein): Distal 22q11.2 microdeletion syndrome (ORPHA:261330, occasional)
- EYA1 (EYA transcriptional coactivator and phosphatase 1): branchiootic syndrome 1 (OMIM:602588); Branchiootic syndrome (ORPHA:52429, frequent); branchiootorenal syndrome 1 (OMIM:113650, 11/16)
- MAPK1 (mitogen-activated protein kinase 1): Distal 22q11.2 microdeletion syndrome (ORPHA:261330, occasional)
- POLR1B (RNA polymerase I subunit B): Treacher-Collins syndrome (ORPHA:861, occasional)
- POLR1C (RNA polymerase I and III subunit C): Treacher-Collins syndrome (ORPHA:861, occasional)
- POLR1D (RNA polymerase I and III subunit D): Treacher-Collins syndrome (ORPHA:861, occasional)
- SIN3A (SIN3 transcription regulator family member A): chromosome 15q24 deletion syndrome (OMIM:613406, 1/11)
- SIX1 (SIX homeobox 1): Branchiootic syndrome (ORPHA:52429, frequent); branchiootorenal syndrome 1 (OMIM:113650, 11/16)
- SIX5 (SIX homeobox 5): branchiootorenal syndrome 2 (OMIM:610896, 3/4)
- TCOF1 (treacle ribosome biogenesis factor 1): Treacher-Collins syndrome (ORPHA:861, occasional)
